# BIOCARTA_CK1_PATHWAY

Organism: Homo sapiens
Source: MSigDB C2, Enrichment Map gene sets

Genes (12):
- DRD1 (dopamine receptor D1)
- DRD2 (dopamine receptor D2)
- CDK5R1 (cyclin dependent kinase 5 regulatory subunit 1)
- PRKACG (protein kinase cAMP-activated catalytic subunit gamma)
- PPP1R1B (protein phosphatase 1 regulatory inhibitor subunit 1B)
- PPP3CA (protein phosphatase 3 catalytic subunit alpha)
- PPP2CA (protein phosphatase 2 catalytic subunit alpha)
- PLCB1 (phospholipase C beta 1)
- CSNK1D (casein kinase 1 delta)
- PRKAR1B (protein kinase cAMP-dependent type I regulatory subunit beta)
- CDK5 (cyclin dependent kinase 5)
- PRKAR1A (protein kinase cAMP-dependent type I regulatory subunit alpha)
